# posterior lateral line neuromast hair cell development

Organism: Danio rerio
Source: Gene Ontology annotations
Aspect: biological process
Evidence codes: IBA biological aspect of ancestor; IMP mutant phenotype

The process whose specific outcome is the progression of a posterior lateral line neuromast hair cell over time, from its formation to the mature structure. A neuromast hair cell is a hair cell that acts as a sensory receptor of the neuromast; it is morphologically polarized as a result of the relative position of the single kinocilium and the clusters of stereocilia on its apical surface. Cell development does not include the steps involved in committing a cell to a specific fate.

Genes annotated directly (7):
- gpr156 (G protein-coupled receptor 156): acts upstream of or within, IMP PMID:34001891
- hcn1 (hyperpolarization activated cyclic nucleotide gated potassium channel 1): acts upstream of or within, IMP PMID:21289170
- insm1a (INSM transcriptional repressor 1a): acts upstream of or within, IMP PMID:28824372
- lrp5 (low density lipoprotein receptor-related protein 5): acts upstream of or within, IMP PMID:28677207
- s1pr2 (sphingosine-1-phosphate receptor 2): acts upstream of or within, IMP PMID:24176858
- stat3 (signal transducer and activator of transcription 3 (acute-phase response factor)): acts upstream of or within, IMP PMID:22855815
- tmem132e (transmembrane protein 132E): acts upstream of or within, IMP PMID:25331638 | involved in, IBA

Identifier: GO:0035677
Parent terms: is a neuromast hair cell development; part of posterior lateral line neuromast hair cell differentiation
